Set: regulation of ubiquitin-dependent protein catabolic process
Species: Homo sapiens
Database: Harmonizome dataset GO Biological Process Annotations 2025
Link: http://amigo.geneontology.org/amigo/term/GO:2000058
Set type: biological process
Association: gene-biological process associations from curated gene annotations
Measurement: association by literature curation

Genes (52):
ARAF, ATXN3, AXIN1, BCAP31, CAV3, CCDC22, CDK5RAP3, CDKN2A, CLU, COMMD1, DESI2, FBXW7, FOXF2, GLMN, GNA12, HERPUD1, HFE, HIPK2, IKBKG, L3MBTL3, LAPTM5, LATS1, MTOR, NFE2L2, NUB1,
PDCL3, PML, PTEN, PTK2, PTK2B, PYHIN1, QRICH2, RAD23A, RAD23B, RNF139, RPL11, RPL23, RPL5, RPS7, SGTA, SMURF1, TAF1, TGFB1I1, TRAF7, TRIM39, UBE3A, UBQLN4, UFL1, USP14, USP5,
XPO1, ZNF418
